# PMC1905066__F5

Organism: Homo sapiens
Source: Harmonizome dataset PFOCR Pathway Figure Associations 2023
Set type: pathway

CRP and mannan-binding lectin (MBL) on complement activation (Pathway Figure Optical Character Recognition, )

Genes (7):
C1R CRP ME2 C9 C2 C3 C1S

Study: PMC1905066
Link: https://pfocr.wikipathways.org/figures/PMC1905066__F5.html
